Gene set: PMC3184252 F6
Species: Homo sapiens
Database: Enrichr library PFOCR Pathways 2023
Study: PMC3184252
Set type: genes read from a pathway figure of a published paper
Resource: https://pfocr.wikipathways.org/

Genes (15):
RDH5 AKR1C18 CYP17A1 HSD3B2 STS HSD17B10 SRD5A1 AKR1C2 HSD17B3 HSD3B3 HSD3B1 AKR1C3 HSD17B2 AKR1C21 HSD3B6
